embryonic/larval protocerebral connective
Drosophila melanogaster, FlyBase phenotype annotations (phenotypic class, or the anatomical structure affected)

Horizontal connective of the embryonic/larval protocerebrum that branches from the cervical connective. It is pioneered by the medial and lateral protocerebral tracts.

Identifier: FBbt:00001924
Synonyms: larval protocerebral connective; pcn
Parent terms: is a embryonic/larval supraesophageal connective

Genes whose perturbation gives this phenotype (1):
- hbn (homeobrain): hbn<4028> (embryonic stage) PMID:33993980
